mitotic cell cycle
Danio rerio, ZFIN single-gene phenotypes, by affected structure or process

Progression through the phases of the mitotic cell cycle, the most common eukaryotic cell cycle, which canonically comprises four successive phases called G1, S, G2, and M and includes replication of the genome and the subsequent segregation of chromosomes into daughter cells. In some variant cell cycles nuclear replication or nuclear division may not be followed by cell division, or G1 and G2 phases may be absent.

Identifier: GO:0000278
Parent terms: is a cell cycle
Child terms with annotated genes: mitotic cell cycle, embryonic (5); mitotic cell cycle process (40)
Aspect: biological process

Genes whose perturbation gives this phenotype (29):
- dync1li1 (dynein, cytoplasmic 1, light intermediate chain 1): (disrupted) TU + MO1-dync1li1 ZDB-PUB-161224-20; (disrupted) TU + MO1-dync1li1 + MO4-tp53 ZDB-PUB-161224-20
- ewsr1a (EWS RNA binding protein 1a): (process quality) ewsr1a<zm00260171Tg/zm00260171Tg> ZDB-PUB-160826-8
- cetn4 (centrin 4): (temporally extended) WT + MO4-cetn4 ZDB-PUB-111207-3; (temporally extended) WT + MO3-cetn4 ZDB-PUB-111207-3
- hey2 (hes related family bHLH transcription factor with YRPW motif 2): (duration) hey2<m145/m145>; f1Tg/+ ZDB-PUB-070827-23
- aurka (aurora kinase A): (increased duration) snu1Tg + MO1-aurka ZDB-PUB-130204-4; (arrested) WT + MO1-aurka ZDB-PUB-130204-4
- ncapg (non-SMC condensin I complex, subunit G): (disrupted) ncapg<s105/s105>; kca66Tg; kca6Tg ZDB-PUB-090716-9
- h2af1al (H2A histone family member 1a like): (asynchronous) WT + MO1-h2af1al ZDB-PUB-130903-47
- trpm7 (transient receptor potential cation channel, subfamily M, member 7): (disrupted) AB + MO2-trpm7 ZDB-PUB-110103-15; (disrupted) trpm7<b508/b508> ZDB-PUB-110103-15
- cdc16 (cell division cycle 16 homolog (S. cerevisiae)): (arrested) cdc16<s517/s517> (TL) ZDB-PUB-061227-18
- dry: (temporally extended) dry<a64/a64> ZDB-PUB-070409-22
- cdc26 (cell division cycle 26 homolog): (arrested) cdc26<s109/s109> (TL) ZDB-PUB-061227-18
- aspm (assembly factor for spindle microtubules): (arrested) WT + MO1-aspm ZDB-PUB-110609-13
- fbxo5 (F-box protein 5): (arrested) fbxo5<tiy121/tiy121> ZDB-PUB-080519-5; (disrupted) fbxo5<ti245/ti245> ZDB-PUB-160625-7; (lacking processual parts cytokinesis) fbxo5<ti245/ti245> ZDB-PUB-160625-7
- rad21a (RAD21 cohesin complex component a): (arrested) rad21a<nz171/nz171> (AB) ZDB-PUB-070629-1; (arrested) AB + MO2-rad21a ZDB-PUB-070629-1
- racgap1 (Rac GTPase activating protein 1): (increased duration) WT + MO1-racgap1 ZDB-PUB-160625-7; (has extra parts of type nuclear division) racgap1<ta52a/ta52a> ZDB-PUB-160625-7; (increased duration) racgap1<ta52a/ta52a> ZDB-PUB-160625-7
- esco2 (establishment of sister chromatid cohesion N-acetyltransferase 2): (increased occurrence) WT + MO1-esco2 ZDB-PUB-110609-59; (increased duration) esco2<hi2865Tg/hi2865Tg> ZDB-PUB-150606-7
- cdc20 (cell division cycle 20 homolog): (disrupted) cdc20<ta94/ta94> ZDB-PUB-160625-7
- smc3 (structural maintenance of chromosomes 3): (arrested) AB + MO6-smc3 ZDB-PUB-070629-1
- ift88 (intraflagellar transport 88 homolog): (process quality) WT + MO1-ift88 ZDB-PUB-110429-11
- dync1li2 (dynein, cytoplasmic 1, light intermediate chain 2): (disrupted) TU + MO2-dync1li2 ZDB-PUB-161224-20; (disrupted) TU + MO1-dync1li2 + MO4-tp53 ZDB-PUB-161224-20; (disrupted) TU + MO1-dync1li2 ZDB-PUB-161224-20
- swd: (disrupted) swd<p75fm/p75fm> ZDB-PUB-110103-15
- cdk5rap3 (CDK5 regulatory subunit associated protein 3): (decreased occurrence) AB + MO1-cdk5rap3 ZDB-PUB-110518-46; (delayed) AB + MO1-cdk5rap3 ZDB-PUB-110518-46
- lin9 (lin-9 DREAM MuvB core complex component): (increased occurrence) AB/TU + MO2-lin9 ZDB-PUB-090318-10
- stat3 (signal transducer and activator of transcription 3 (acute-phase response factor)): (increased duration) stat3<stl27/stl27> ZDB-PUB-170222-3; (increased duration) stat3<stl27> ZDB-PUB-170222-3
- pdcd2 (programmed cell death 2): (process quality) WT + MO2-pdcd2 ZDB-PUB-120718-38
- top2a (DNA topoisomerase II alpha): (disrupted) top2a<ucd3/ucd3> (AB) ZDB-PUB-111129-29
- prkci (protein kinase C, iota): (process quality) WT + MO1-prkci ZDB-PUB-070210-6
- ccnb1 (cyclin B1): (disrupted) ccnb1<zf3075/zf3075> ZDB-PUB-190402-8; (disrupted) ccnb1<tu21/tu21>; w141Tg ZDB-PUB-190402-8; (disrupted) ccnb1<tu21/+>; ccnb1<zf3075/+>; w141Tg ZDB-PUB-190402-8; 1 more
- cenpw (centromere protein W): (disrupted) WT + MO2-cenpw ZDB-PUB-110816-18

Further genes annotated to more specific terms (31):
- wtip (WT1 interacting protein)
- scrib (scribble planar cell polarity protein)
- prickle1a (prickle homolog 1a)
- rb1 (retinoblastoma 1)
- espl1 (extra spindle pole bodies like 1, separase)
- diaph2 (diaphanous related formin 2)
- llgl1 (LLGL scribble cell polarity complex component 1)
- depdc1b (DEP domain containing 1B)
- cenpt (centromere protein T)
- stil (STIL centriolar assembly protein)
- plk4 (polo-like kinase 4 (Drosophila))
- pals1a (protein associated with LIN7 1, MAGUK p55 family member a)
- odad3 (outer dynein arm docking complex subunit 3)
- cdh2 (cadherin 2, type 1, N-cadherin (neuronal))
- vangl2 (VANGL planar cell polarity protein 2)
- mybl2b (MYB proto-oncogene like 2b)
- gon4lb (gon-4 like b)
- gcna (germ cell nuclear acidic peptidase)
- plk1 (polo-like kinase 1 (Drosophila))
- antxr2a (ANTXR cell adhesion molecule 2a)
- sass6 (SAS-6 centriolar assembly protein)
- dctn2 (dynactin subunit 2)
- bmb (brambleberry)
- cenph (centromere protein H)
- cfy
- rhoab (ras homolog gene family, member Ab)
- cdc6 (cell division cycle 6 homolog (S. cerevisiae))
- rack1 (receptor for activated C kinase 1)
- rnu12 (RNA, U12 small nuclear)
- birc5b (baculoviral IAP repeat containing 5b)
- wdr36 (WD repeat domain 36)
